Gene list: DOID:2627
Species: Homo sapiens
Database: Enrichr library Jensen DISEASES
Set type: genes associated with a disease
Resource: http://diseases.jensenlab.org/

Genes (92):
ABCB1, ABCC9, ADAM29, ADGRV1, AHNAK, AHNAK2, ANK2, APOB, ATRX, BCL11A, BRAF, BRCA2, CDKN2A, CFAP47, CHEK2, CHL1, CIC, CNTNAP2, COL1A2, COL3A1, COL6A2, COL6A3, CSMD3, DNAH11, DNAH2,
DNAH3, DNAH5, DNAH8, DOCK5, DSP, EGFR, FAT2, FBN3, FCGBP, FKBP9, FLG, FLG2, FRAS1, GABRA6, GRM3, H3-3A, H3C2, HCN1, HMCN1, HRNR, HSPG2, IDH1, IDH2, ITPR3, KDR,
KEL, KMT2C, KRAS, LAMA1, LRP2, MACF1, MLL4, MROH2B, MSH6, MUC16, MUC17, MXRA5, MYO1B, NF1, NLRP5, NUP210L, OBSCN, PCDH11X, PCDH11Y, PCLO, PDGFRA, PIK3C2G, PIK3CA, PIK3CG, PIK3R1,
PKHD1, PRDM9, PTEN, RB1, RELN, RIMS2, RYR2, RYR3, SCN9A, SDK1, SPAG17, SPTA1, SYNE1, TAF1L, TCHH, TP53, USH2A
